Organism: Caenorhabditis elegans
Source: WormEnrichr library GO Biological Process AutoRIF
Set type: genes linked to the term through PubMed papers that mention both

Genes (199):
acs-22, adt-2, agef-1, alfa-1, anc-1, arl-8, atfs-1, atg-7, bec-1, C27B7.7, C46G7.2, cav-1, cdc-42, cdk-1, ced-1, ced-10, ced-9, chch-3, cki-1, cnb-1, cul-4, cup-5, cye-1, daf-16, daf-2,
daf-22, daf-4, dbl-1, ddb-1, dhs-28, dlk-1, dma-1, dpy-23, dpy-5, dre-1, drp-1, dyn-1, eat-3, eff-1, egl-1, egl-19, egl-4, egl-9, exc-7, exoc-8, exp-1, F35A5.8, fat-2, fat-3, fath-1,
fis-2, fzo-1, gcy-12, glh-1, glh-2, glh-4, glo-3, gsk-3, ham-1, hcf-1, hif-1, hpo-30, hsf-1, immt-1, ina-1, inx-10, inx-8, isp-1, itsn-1, klc-2, klp-6, lem-2, let-711, lgg-1, lgg-2,
lig-4, lin-23, lin-35, lov-1, lst-4, maoc-1, mbk-2, mdt-28, mec-2, mev-1, misc-1, moma-1, mrp-4, nduf-2.2, nhr-6, nhx-2, nrde-1, nrde-2, nrde-3, nrde-4, nrx-1, nuo-1, ogt-1, oxi-1, pab-1,
par-5, par-6, pat-3, pat-4, patr-1, pbo-1, pbo-4, pcn-1, pdr-1, pept-1, pgl-1, pkc-3, ppgn-1, pptr-1, prx-10, pxl-1, rab-10, rab-14, rab-5, rab-6.1, rab-7, rabx-5, rad-8, ral-1, rde-1,
rho-1, rme-1, rme-2, rme-6, rnf-1, rnf-121, rol-6, rrf-3, rsy-1, sad-1, sand-1, sas-4, sas-5, sas-6, sec-16A.1, sec-8, sep-1, sid-1, skn-1, skpt-1, slc-25A37, snap-29, snb-1, snpn-1, snt-1,
snx-1, snx-3, snx-6, spe-27, spe-38, spe-41, spe-46, spg-7, spp-10, stl-1, sun-1, syd-1, syd-2, syx-4, T03G6.3, tbc-2, tfg-1, tgn-38, toca-1, toca-2, tpst-1, tpst-2, unc-10, unc-108, unc-116,
unc-18, unc-26, unc-31, unc-41, unc-51, unc-52, unc-54, unc-57, unc-64, unc-75, unc-83, unc-84, unc-97, vhl-1, vit-2, vps-33.1, vps-33.2, vps-34, vps-41, wdr-23, wve-1, ykt-6, zyg-1, zyg-12

Set: organelle fusion (GO:0048284)
